Gene set: astrocytosis
Species: Mus musculus (genes given as human orthologs)
Database: Harmonizome dataset MPO Gene-Phenotype Associations
Description: Proliferation of astrocytes in the area of a lesion of the central nervous system. (Human Phenotype Ontology, HP_0002446)
Link: http://www.informatics.jax.org/searches/Phat.cgi?id=MP:0003354
Set type: phenotype
Association: gene-phenotype associations from phenotyping studies of knockout mice
Measurement: association by various assays depending on phenotype

Genes (61):
ABCD1, ABCD2, ACP2, AGA, ALS2, APP, ARSA, ARSG, ASPA, ATP1A3, ATRN, CANX, CAV1, CERS1, CLCN3, CLCN7, CLN6, CNTF, CNTNAP2, COL4A1, COQ9, DCR, DNAI1, DRD2, EN1,
ERCC2, ERCC6, ERCC8, ESR2, FIG4, FOXJ1, FSHR, GALC, GBA1, GJC2, GRN, HAX1, HFE, HPRT1, HSD17B4, HTT, KCNQ3, LTN1, MFSD8, MGAT5B, MGRN1, NDUFS4, NFE2L2, NPC1, NTRK2,
PI4K2A, PLP1, PPT1, PRKAB1, PRNP, PSAP, SCYL1, TRIB2, TSPAN2, VAC14, VEGFA
